nucleolus refraction variant
Caenorhabditis elegans, WormBase phenotype annotations

Any variation in the change in direction of a wave of light after passage through the nucleolus compared to control. The nucleolus is a small dense body in the nucleus.

Identifier: WBPhenotype:0000477
Parent terms: is a nucleolus variant

Genes whose perturbation gives this phenotype (1):
- ncl-2: (allele) WB:WBVar00144381
